Encephalomyocarditis virus strain emc-b nondiabetogenic: curated Gene Ontology annotations
Source: UniProt-GOA
Evidence codes: ISS sequence or structural similarity

host cell cytoplasmic vesicle membrane (cellular component, GO:0044162)
- P17593 (Genome polyprotein): located in, ISS

symbiont-mediated activation of host autophagy (biological process, GO:0039520)
- P17593: involved in, ISS

symbiont-mediated suppression of host mRNA export from nucleus (biological process, GO:0039522)
- P17593: involved in, ISS
